PD217203
Homo sapiens, Probes & Drugs

Targets (4):
- MMP13 (matrix metallopeptidase 13): biochemical pActivity 10.21
- ADAMTS4 (ADAM metallopeptidase with thrombospondin type 1 motif 4): biochemical pActivity 5.52
- MMP2 (matrix metallopeptidase 2): biochemical pActivity 8.05
- MMP3 (matrix metallopeptidase 3): biochemical pActivity 10.42
